Organism: Caenorhabditis elegans
Source: WormEnrichr library Anatomic Associations WormBase 2018
Set type: genes associated with an anatomical structure

Genes (11):
tyra-2 flp-2 rig-5 ceh-34 inx-7 mpz-1 unc-17 flp-21 inx-3 ceh-19 rig-6

Gene list: MCL(WBbt:0004463)
